Organism: Homo sapiens
Source: miEAA, miRTarBase mature

microRNAs (29):
- hsa-miR-1-3p
- hsa-miR-1276
- hsa-miR-1293
- hsa-miR-302a-5p
- hsa-miR-3170
- hsa-miR-342-5p
- hsa-miR-34a-5p
- hsa-miR-363-5p
- hsa-miR-4260
- hsa-miR-4483
- hsa-miR-450a-2-3p
- hsa-miR-4651
- hsa-miR-4664-5p
- hsa-miR-5572
- hsa-miR-608
- hsa-miR-6737-5p
- hsa-miR-6745
- hsa-miR-6747-5p
- hsa-miR-6748-5p
- hsa-miR-6756-5p
- hsa-miR-6766-5p
- hsa-miR-6769a-5p
- hsa-miR-6769b-5p
- hsa-miR-6812-5p
- hsa-miR-6819-5p
- hsa-miR-6822-3p
- hsa-miR-6855-5p
- hsa-miR-760
- hsa-miR-8057

microRNA set: HIST3H3
